# regulation of macromolecule metabolic process

Organism: Homo sapiens
Source: Harmonizome dataset GO Biological Process Annotations 2023
Set type: biological process
Association: gene-biological process associations from curated gene annotations
Measurement: association by literature curation

Any process that modulates the frequency, rate or extent of the chemical reactions and pathways involving macromolecules, any molecule of high relative molecular mass, the structure of which essentially comprises the multiple repetition of units derived, actually or conceptually, from molecules of low relative molecular mass. (Gene Ontology, GO_0060255)

Genes (163):
HIF1A, CHD6, PHOX2B, CDK3, MYC, CNDP1, CDH1, AHR, STX3, PCBP2, SART3, TRIML2, ALPK2, RO60, AFF4, TRIM43, TRIM17, KIF16B, CRIP1, ZNF407, UNCX, TRIM11, SHH, DHH, LHX1,
LDLR, COQ7, CDK6, RASA1, MEGF8, TMPRSS4, SSH1, ADNP2, ASCL1, TARDBP, MARF1, HMHB1, NPAT, ZNF507, TCF19, TRIM77, AIF1, EOLA1, CDK4, PROX1, TRIM4, EDN3, TP73, KDM6B, PTHLH,
FOXP1, UBAP2, AFF3, ZNF335, APLNR, SORT1, SLC8A2, NELL1, PIN1, NKAPL, NANOG, ST18, TRIM51, STX1B, TRIM49, TRIM48, TSKU, TRIM44, TRIML1, TRIM64, TRIM64C, NFKBID, SOX2, TRIM51G, TRIM49B,
PM20D2, MTMR4, GNB3, AFF2, TOB2, ATP1B1, MTMR3, POU5F1, IHH, ZNF683, TRIM43B, UTY, ADNP, ZNF827, CAVIN4, MDM2, NOVA2, VPS35, ZC3H12A, APP, MTMR1, RFPL4B, ATRAID, TREM2, NRG1,
TAPBP, ZFP36L1, CDK2, FUBP1, ATXN7L3B, IGF2BP3, SETD2, ZNF513, ZNF462, TXK, KDM6A, IGF1, CIAO3, SLC8A1, DAXX, STOX1, MEFV, FUBP3, PEG3, HMG20A, IGF2BP2, MTMR2, HNRNPDL, YBX3, VHL,
TBC1D16, HINFP, PTH, KHSRP, AFF1, TOB1, INSM1, HNRNPD, YBX1, ROCK2, TRIM49D1, ZFP64, APOE, C1D, YBX2, CRNN, GBA1, SIRPA, TRIM64B, PTPRC, DPPA5, CGGBP1, PCBP3, GDNF, LAMTOR1,
MTMR9, IGF2BP1, NPC1, IL10, BMI1, HMG20B, PSEN1, NFKBIZ, ANKRA2, TRIM49C, HNRNPAB, CHD7, DUX4L9

Link: http://amigo.geneontology.org/amigo/term/GO_0060255
